# PMC6547541-13059 2019 1713 MOESM2 ESM.xlsx-Deg DN-Unnamed 22

Organism: Homo sapiens
Source: Enrichr library Rummagene signatures
Set type: gene sets mined from supplementary tables of open-access papers
Resource: https://rummagene.com/

Labelled down (50):
NME2P1, NME2, RBPJ, RAF1, TARBP2, ZBTB16, POLD1, WDR77, MYBBP1A, POFUT1, SHC1, SMARCD1, MRTFA, HMGA1, PSMB10, TRIB1, HES6, RBM39, RPS2, TRIM31, PINK1, HIF1A, MAP3K5, RPL39, FGF10,
SMARCD2, INHA, NME1-NME2, PIM1, MYBL2, NOS1, PARP10, RPLP0P6, SIRT6, MN1, MKNK2, TOB2, SLC9A1, JUN, IRF7, INPPL1, TET3, PRDM16, OTX1, POLR2H, KDM4A, PLA2G1B, NPAS2, SETD7, RPLP0

Study: PMC6547541
